microRNA set: regulation of hormone secretion
Species: Homo sapiens
Database: miEAA, miRPathDB GO Biological process mature

microRNAs (14):
hsa-miR-145-5p, hsa-miR-146a-5p, hsa-miR-187-3p, hsa-miR-199a-5p, hsa-miR-200a-3p, hsa-miR-203a-3p, hsa-miR-204-5p, hsa-miR-22-3p, hsa-miR-29a-3p, hsa-miR-29b-3p, hsa-miR-33a-5p, hsa-miR-494-3p, hsa-miR-574-3p, hsa-miR-576-5p
